# Autosomal dominant Charcot-Marie-Tooth disease type 2Y ORPHA:435387

Organism: Homo sapiens
Source: Enrichr library Orphanet Augmented 2021
Set type: genes associated with a disease
Resource: http://www.orphadata.org/

Genes (101):
ABCF2 ACTG1 AHCY AHSA1 ATAD3A ATP5F1B BYSL C1QBP CAPRIN1 CCT3 CCT6A CCT7 CCT8 CLTA COPG1 DDB1 DDOST DHX9 DOLK DPP3 DYNC2I2 EFTUD2 EIF3B EIF3I EIF4G1
EIF4H EIF5A ELAC2 ENO1 ETF1 FTSJ3 GANAB GARS1 GCN1 HDLBP HNRNPAB HNRNPK HSP90AB1 IARS1 IARS2 ILF2 IMMT IMPDH2 IPO4 JPT2 KARS1 LMNB2 LRRC42 LRRC59 MLEC
NOC2L NOL6 NONO PDIA3 PDIA4 PDIA6 PES1 POLDIP2 PPIA PPM1G PPP1R14B PRMT5 PSMB5 PSMC3 PSMC4 PSMD1 PSMD14 PSMD2 PSMD3 PSMD8 PTBP1 PUF60 RAN RCC1L RPN1
RPN2 RTCB RUVBL2 SAE1 SEC13 SEC61A1 SLC52A2 SND1 SNRPB STIP1 STOML2 STT3A SURF4 TSR1 TUBA1B TUBB TUBB4B TUBG1 TUFM UBA1 USP5 VARS1 VCP XRCC6 YKT6
YWHAQ
